microRNA set: S-adenosylmethionine-dependent methyltransferase activity (GO:0008757)
Species: Arabidopsis thaliana
Database: miEAA, GO Annotations indirect mature

microRNAs (1):
ath-miR163
